Organism: Mus musculus
Source: Gene Ontology annotations
Aspect: biological process
Further genes annotated only to more specific terms: 672
Evidence codes: IBA biological aspect of ancestor; IEA electronic annotation; IGI genetic interaction; IMP mutant phenotype; ISO sequence orthology; ISS sequence or structural similarity

Genes annotated directly (14):
- Aifm1 (apoptosis-inducing factor, mitochondrion-associated 1): involved in, IEA
- Atg7 (autophagy related 7): involved in, ISO
- Bmp4 (bone morphogenetic protein 4): acts upstream of or within, ISO (positively regulates programmed cell death) PMID:8674409
- Cdkn1a (cyclin dependent kinase inhibitor 1A): acts upstream of or within, IMP PMID:12759355
- Htatip2 (HIV-1 Tat interactive protein 2): acts upstream of or within, ISO | involved in, IBA
- Map3k20 (mitogen-activated protein kinase kinase kinase 20): acts upstream of, ISS; ISO
- Mycn (Mycn proto-oncogene, bHLH transcription factor): acts upstream of or within, IMP PMID:17360777
- Ntrk1 (neurotrophic tyrosine kinase, receptor, type 1): involved in, ISS; ISO; IEA
- Pou4f2 (POU domain, class 4, transcription factor 2): involved in, IMP PMID:17145718
- Rarb (retinoic acid receptor, beta): acts upstream of or within, IGI with Rarg (positively regulates programmed cell death) PMID:10075839
- Rarg (retinoic acid receptor, gamma): acts upstream of or within, IGI with Rarb (positively regulates programmed cell death) PMID:10075839
- Rest (RE1-silencing transcription factor): involved in, ISS; ISO
- Sarm1 (sterile alpha and HEAT/Armadillo motif containing 1): involved in, ISS; IEA; ISO
- Tsc22d1 (TSC22 domain family, member 1): acts upstream of, IMP PMID:19745830; ISS

Genes annotated directly: involved in, IEA; ISO (4):
- Bnip3 (BCL2/adenovirus E1B interacting protein 3)
- Ripk1 (receptor (TNFRSF)-interacting serine-threonine kinase 1)
- Tnf (tumor necrosis factor)
- Lrrk2 (leucine-rich repeat kinase 2)

GO term: positive regulation of programmed cell death
Any process that activates or increases the frequency, rate or extent of programmed cell death, cell death resulting from activation of endogenous cellular processes.
Identifier: GO:0043068
Synonyms: up regulation of programmed cell death; up-regulation of programmed cell death; upregulation of programmed cell death
Parent terms: is a regulation of programmed cell death; is a positive regulation of cellular process
Regulates: positively regulates programmed cell death
Child terms with annotated genes: induction of programmed cell death (1); positive regulation of apoptotic process (666); positive regulation of retinal cell programmed cell death (1); positive regulation of killing of cells of another organism (4); positive regulation of programmed necrotic cell death (8); positive regulation of ferroptosis (10); positive regulation of hydrogen peroxide-mediated programmed cell death (6); positive regulation of autophagic cell death (1)
